Organism: Caenorhabditis elegans
Source: WormBase anatomy annotations

Genes expressed here (1):
- lon-3 (Cuticle collagen lon-3): WBPaper00005272

Structure: H2L.pppp
Postembryonic seam hypodermal cells, make alae; of pedigree H2L.pppp.
Identifier: WBbt:0004771
Parent terms: is a se seam cell
